Organism: Homo sapiens
Source: Enrichr library Orphanet Augmented 2021
Set type: genes associated with a disease
Resource: http://www.orphadata.org/

Genes (113):
- MCL1 (MCL1 apoptosis regulator, BCL2 family member)
- SLC12A6 (solute carrier family 12 member 6)
- SMCHD1 (structural maintenance of chromosomes flexible hinge domain containing 1)
- TAF1 (TATA-box binding protein associated factor 1)
- TRAPPC10 (trafficking protein particle complex subunit 10)
- MBNL1 (muscleblind like splicing regulator 1)
- MTMR3 (myotubularin related protein 3)
- GVINP1 (GTPase, very large interferon inducible pseudogene 1)
- NIPBL (NIPBL cohesin loading factor)
- HIPK1 (homeodomain interacting protein kinase 1)
- PCF11 (PCF11 cleavage and polyadenylation factor subunit)
- SNRK (SNF related kinase)
- DYRK1A (dual specificity tyrosine phosphorylation regulated kinase 1A)
- SP1 (Sp1 transcription factor)
- TET2 (tet methylcytosine dioxygenase 2)
- HEATR5B (HEAT repeat containing 5B)
- MAP3K1 (mitogen-activated protein kinase kinase kinase 1)
- ITSN2 (intersectin 2)
- ATXN7 (ataxin 7)
- TLN1 (talin 1)
- XRN1 (5'-3' exoribonuclease 1)
- KDM2A (lysine demethylase 2A)
- STK10 (serine/threonine kinase 10)
- RC3H1 (ring finger and CCCH-type domains 1)
- TUT7 (terminal uridylyl transferase 7)
- LYST (lysosomal trafficking regulator)
- STAT3 (signal transducer and activator of transcription 3)
- STAT5A (signal transducer and activator of transcription 5A)
- AGO4 (argonaute RISC component 4)
- IRF2BP2 (interferon regulatory factor 2 binding protein 2)
- RARA (retinoic acid receptor alpha)
- STAT5B (signal transducer and activator of transcription 5B)
- ZNF800 (zinc finger protein 800)
- UBR2 (ubiquitin protein ligase E3 component n-recognin 2)
- ELK4 (ETS transcription factor ELK4)
- RBL2 (RB transcriptional corepressor like 2)
- ERAP1 (endoplasmic reticulum aminopeptidase 1)
- ATP11B (ATPase phospholipid transporting 11B (putative))
- ZC3H11A (zinc finger CCCH-type containing 11A)
- BTN3A1 (butyrophilin subfamily 3 member A1)
- KANSL1 (KAT8 regulatory NSL complex subunit 1)
- PIKFYVE (phosphoinositide kinase, FYVE-type zinc finger containing)
- TEP1 (telomerase associated protein 1)
- ZBTB1 (zinc finger and BTB domain containing 1)
- ZBTB16 (zinc finger and BTB domain containing 16)
- NABP1 (nucleic acid binding protein 1)
- VPS13C (vacuolar protein sorting 13 homolog C)
- RESF1 (retroelement silencing factor 1)
- ARHGAP30 (Rho GTPase activating protein 30)
- ZZEF1 (zinc finger ZZ-type and EF-hand domain containing 1)
- NUMA1 (nuclear mitotic apparatus protein 1)
- SPG11 (SPG11 vesicle trafficking associated, spatacsin)
- ETV6 (ETS variant transcription factor 6)
- NLRC3 (NLR family CARD domain containing 3)
- CHD2 (chromodomain helicase DNA binding protein 2)
- HERC1 (HECT and RLD domain containing E3 ubiquitin protein ligase family member 1)
- CARD8 (caspase recruitment domain family member 8)
- MED12 (mediator complex subunit 12)
- RNF213 (ring finger protein 213)
- SCAF11 (SR-related CTD associated factor 11)
- MYO1G (myosin IG)
- AC013264
- BICRAL (BICRA like chromatin remodeling complex associated protein)
- TBL1XR1 (TBL1X/Y related 1)
- STK17B (serine/threonine kinase 17b)
- ACAP2 (ArfGAP with coiled-coil, ankyrin repeat and PH domains 2)
- PTPN22 (protein tyrosine phosphatase non-receptor type 22)
- CNTRL (centriolin)
- ATM (ATM serine/threonine kinase)
- PIK3CG (phosphatidylinositol-4,5-bisphosphate 3-kinase catalytic subunit gamma)
- PRKAR1A (protein kinase cAMP-dependent type I regulatory subunit alpha)
- NFATC3 (nuclear factor of activated T cells 3)
- AFF1 (ALF transcription elongation factor 1)
- CYTH1 (cytohesin 1)
- HIPK3 (homeodomain interacting protein kinase 3)
- DOCK11 (dedicator of cytokinesis 11)
- FIP1L1 (factor interacting with PAPOLA and CPSF1)
- DOCK8 (dedicator of cytokinesis 8)
- LNPEP (leucyl and cystinyl aminopeptidase)
- GPR174 (G protein-coupled receptor 174)
- ADCY7 (adenylate cyclase 7)
- AKNA (AT-hook transcription factor)
- ROCK1 (Rho associated coiled-coil containing protein kinase 1)
- GIT2 (GIT ArfGAP 2)
- AKAP13 (A-kinase anchoring protein 13)
- P2RY8 (P2Y receptor family member 8)
- SSH2 (slingshot protein phosphatase 2)
- RNF169 (ring finger protein 169)
- PML (PML nuclear body scaffold)
- HELZ (helicase with zinc finger)
- CNOT6L (CCR4-NOT transcription complex subunit 6 like)
- MARF1 (meiosis regulator and mRNA stability factor 1)
- NPM1 (nucleophosmin 1)
- IKBKB (inhibitor of nuclear factor kappa B kinase subunit beta)
- OGT (O-linked N-acetylglucosamine (GlcNAc) transferase)
- KMT2E (lysine methyltransferase 2E (inactive))
- MIDEAS (mitotic deacetylase associated SANT domain protein)
- NIN (ninein)
- HECA (HECA ribonucleoprotein granule regulator)
- PAN3 (poly(A) specific ribonuclease subunit PAN3)
- MSL2 (MSL complex subunit 2)
- KDM5A (lysine demethylase 5A)
- MED13L (mediator complex subunit 13L)
- SMCR8 (SMCR8-C9orf72 complex subunit)
- PHC3 (polyhomeotic homolog 3)
- SETX (senataxin)
- BCOR (BCL6 corepressor)
- PTPRC (protein tyrosine phosphatase receptor type C)
- ELF1 (E74 like ETS transcription factor 1)
- SOS2 (SOS Ras/Rho guanine nucleotide exchange factor 2)
- STK4 (serine/threonine kinase 4)
- RASA2 (RAS p21 protein activator 2)
- KAT6A (lysine acetyltransferase 6A)

Set: Acute promyelocytic leukemia ORPHA:520
